Organism: Homo sapiens
Source: miEAA, GO Annotations indirect mature

microRNAs (185):
hsa-miR-7847-3p, hsa-miR-6750-3p, hsa-miR-1200, hsa-miR-764, hsa-miR-5691, hsa-miR-8485, hsa-miR-3665, hsa-miR-3199, hsa-miR-183-5p, hsa-miR-744-3p, hsa-miR-633, hsa-miR-422a, hsa-miR-106b-5p, hsa-miR-516a-3p, hsa-miR-211-5p, hsa-miR-663a, hsa-miR-190a-5p, hsa-miR-3666, hsa-miR-15b-5p, hsa-miR-6849-3p, hsa-miR-4768-3p, hsa-miR-7152-5p, hsa-miR-4797-5p, hsa-miR-6890-3p, hsa-miR-4775,
hsa-miR-889-5p, hsa-miR-6742-3p, hsa-miR-29b-3p, hsa-miR-3977, hsa-miR-204-3p, hsa-miR-3074-5p, hsa-miR-6819-3p, hsa-miR-301b-3p, hsa-miR-649, hsa-miR-6796-3p, hsa-miR-8052, hsa-miR-194-5p, hsa-miR-122-5p, hsa-miR-216a-5p, hsa-miR-92b-3p, hsa-miR-7162-5p, hsa-miR-5787, hsa-miR-3682-3p, hsa-miR-5196-5p, hsa-miR-367-3p, hsa-miR-4474-3p, hsa-miR-29b-1-5p, hsa-miR-6086, hsa-miR-10b-5p, hsa-miR-574-3p,
hsa-miR-4755-5p, hsa-miR-6754-3p, hsa-miR-4742-3p, hsa-miR-3121-5p, hsa-miR-146a-5p, hsa-miR-6842-3p, hsa-miR-145-5p, hsa-miR-2682-3p, hsa-miR-6805-3p, hsa-miR-31-5p, hsa-miR-185-5p, hsa-miR-1-3p, hsa-miR-5007-5p, hsa-miR-4324, hsa-miR-4653-5p, hsa-miR-10a-5p, hsa-miR-335-5p, hsa-miR-4524a-3p, hsa-miR-3921, hsa-miR-454-3p, hsa-miR-924, hsa-miR-500a-3p, hsa-miR-6516-5p, hsa-miR-4423-5p, hsa-miR-93-5p,
hsa-miR-21-5p, hsa-miR-942-3p, hsa-miR-516b-3p, hsa-miR-6865-3p, hsa-miR-1228-3p, hsa-miR-8064, hsa-miR-224-5p, hsa-miR-365b-5p, hsa-miR-3689d, hsa-miR-32-5p, hsa-miR-6787-3p, hsa-miR-4646-5p, hsa-miR-3680-5p, hsa-miR-5197-5p, hsa-miR-519d-3p, hsa-miR-3664-5p, hsa-miR-7162-3p, hsa-miR-3685, hsa-miR-496, hsa-miR-431-5p, hsa-miR-130b-3p, hsa-miR-1343-3p, hsa-miR-623, hsa-miR-6501-5p, hsa-miR-20a-5p,
hsa-miR-26b-5p, hsa-miR-627-3p, hsa-miR-6877-3p, hsa-miR-190b-5p, hsa-miR-4329, hsa-miR-1304-3p, hsa-miR-4778-3p, hsa-miR-24-3p, hsa-miR-4295, hsa-miR-6732-3p, hsa-miR-744-5p, hsa-miR-3620-3p, hsa-miR-3194-3p, hsa-miR-675-5p, hsa-miR-6736-3p, hsa-miR-324-3p, hsa-miR-204-5p, hsa-miR-5006-3p, hsa-miR-3924, hsa-miR-503-5p, hsa-miR-4780, hsa-miR-2115-5p, hsa-miR-377-3p, hsa-miR-367-5p, hsa-miR-20b-5p,
hsa-miR-6781-3p, hsa-miR-6499-3p, hsa-miR-4772-3p, hsa-miR-490-3p, hsa-miR-6852-5p, hsa-miR-106a-5p, hsa-miR-630, hsa-miR-365a-5p, hsa-miR-586, hsa-miR-544b, hsa-miR-1236-3p, hsa-miR-155-5p, hsa-miR-486-5p, hsa-miR-6802-3p, hsa-miR-4505, hsa-miR-5589-3p, hsa-miR-3156-5p, hsa-miR-6131, hsa-miR-25-3p, hsa-miR-877-3p, hsa-miR-92a-3p, hsa-miR-6809-5p, hsa-miR-3135b, hsa-miR-4430, hsa-miR-455-3p,
hsa-miR-412-3p, hsa-miR-1267, hsa-miR-939-3p, hsa-miR-4448, hsa-miR-590-5p, hsa-miR-4682, hsa-miR-34a-5p, hsa-miR-504-3p, hsa-miR-5186, hsa-miR-4433a-3p, hsa-miR-144-3p, hsa-miR-6837-3p, hsa-miR-384, hsa-miR-130a-3p, hsa-miR-377-5p, hsa-miR-4537, hsa-miR-3652, hsa-miR-6832-3p, hsa-miR-363-3p, hsa-miR-301a-3p, hsa-miR-4795-5p, hsa-miR-892c-5p, hsa-miR-6783-3p, hsa-miR-6851-5p, hsa-miR-32-3p,
hsa-miR-506-5p, hsa-miR-19b-3p, hsa-miR-378a-5p, hsa-miR-106a-3p, hsa-miR-7851-3p, hsa-miR-502-3p, hsa-miR-6780b-3p, hsa-miR-4747-5p, hsa-miR-501-3p, hsa-miR-17-5p

microRNA set: antigen binding (GO:0003823)
